Organism: Mus musculus
Source: singleCellBase
Tissue: Lymph node

Markers, PMID 32732867 (7):
- Vcam1 (vascular cell adhesion molecule 1)
- Ackr1 (atypical chemokine receptor 1)
- Sele (selectin, endothelial cell)
- Nr2f2 (nuclear receptor subfamily 2, group F, member 2)
- Vwf (Von Willebrand factor)
- Icam1 (intercellular adhesion molecule 1)
- Selp (selectin, platelet)

Cell type: Non-hec veins (vn), Lymph node
Papers: A molecular map of murine lymph node blood vascular endothelium at single cell resolution
